GO term: positive regulation of peptidyl-tyrosine phosphorylation
Species: Rattus norvegicus
Database: Gene Ontology annotations
Description: Any process that activates or increases the frequency, rate or extent of the phosphorylation of peptidyl-tyrosine.
Identifier: GO:0050731
Synonyms: up regulation of peptidyl-tyrosine phosphorylation; up-regulation of peptidyl-tyrosine phosphorylation; upregulation of peptidyl-tyrosine phosphorylation
Parent terms: is a positive regulation of protein phosphorylation; is a regulation of peptidyl-tyrosine phosphorylation
Regulates: positively regulates peptidyl-tyrosine phosphorylation
Child terms with annotated genes: positive regulation of tyrosine phosphorylation of STAT protein (5); positive regulation of protein tyrosine kinase activity (1)
Aspect: biological process
Evidence codes: NAS non-traceable author statement

Genes annotated directly (1):
- Thy1 (Thy-1 cell surface antigen): involved in, NAS PMID:12415741

Further genes annotated to more specific terms (6):
- Arl2bp (ARF like GTPase 2 binding protein)
- Csf1r (colony stimulating factor 1 receptor)
- Erbb4 (erb-b2 receptor tyrosine kinase 4)
- Hes1 (hes family bHLH transcription factor 1)
- Jak2 (Janus kinase 2)
- Srcin1 (SRC kinase signaling inhibitor 1)
